regulation of antimicrobial humoral response
Bos taurus, Gene Ontology annotations

Any process that modulates the frequency, rate, or extent of an antimicrobial humoral response.

Identifier: GO:0002759
Parent terms: is a regulation of response to biotic stimulus; is a regulation of humoral immune response; is a regulation of defense response; is a regulation of response to external stimulus
Regulates: regulates antimicrobial humoral response
Child terms with annotated genes: positive regulation of antimicrobial humoral response (3); regulation of antimicrobial peptide production (2)
Aspect: biological process
Evidence codes: IEA electronic annotation

Genes annotated directly (1):
- GATA6 (GATA binding protein 6): involved in, IEA

Further genes annotated to more specific terms (3):
PGC, ACOD1, IL17A
